# PMC2864141__F1

Organism: Homo sapiens
Source: Harmonizome dataset PFOCR Pathway Figure Associations 2024
Set type: pathway
Association: protein-pathway associations extracted from figures in published literature
Measurement: association by literature curation

Models of checkpoint control in (a) S (Pathway Figure Optical Character Recognition, )

Genes (8):
- CDS1 (CDP-diacylglycerol synthase 1)
- CRB2 (crumbs cell polarity complex component 2)
- HUS1 (HUS1 checkpoint clamp component)
- POLE (DNA polymerase epsilon, catalytic subunit)
- RAD1 (RAD1 checkpoint DNA exonuclease)
- RAD17 (RAD17 checkpoint clamp loader component)
- RFC5 (replication factor C subunit 5)
- WEE1 (WEE1 G2 checkpoint kinase)

Study: PMC2864141
Link: https://pfocr.wikipathways.org/figures/PMC2864141__F1.html
